# convergent extension involved in gastrulation

Organism: Homo sapiens
Source: Gene Ontology annotations
Aspect: biological process
Evidence codes: IGI genetic interaction; ISS sequence or structural similarity

The morphogenetic process in which an epithelium narrows along one axis and lengthens in a perpendicular axis usually resulting in the formation of the three primary germ layers, ectoderm, mesoderm and endoderm.

Genes annotated directly (2):
- NPHP3 (nephrocystin 3): involved in, IGI with UniProtKB:Q6AZT7 PMID:18371931
- MKKS (MKKS centrosomal shuttling protein): involved in, ISS

Identifier: GO:0060027
Parent terms: is a embryonic morphogenesis; is a convergent extension; part of gastrulation
